Organism: Homo sapiens
Source: Enrichr library Achilles fitness
Set type: genes whose shRNA knockdown changes the fitness of a cancer cell line more than in other lines
Resource: http://www.broadinstitute.org/achilles

Fitness increased (258):
OIP5, DUSP18, KAT6A, UBE2MP1, DYNLL1, IL1RAP, SMU1, LIPE, TCEA1, SLC34A3, OR1S1, SLC2A5, TRRAP, STX4, OR1S2, HNRNPA1L2, DRD2, HNRNPA1, RAD17, SPATA8, RSPH1, SCN1B, IL21, PAQR5, ZNF708,
GRHL2, FIP1L1, WDR44, CWC15, LRP11, CCL25, GSTP1, EID2, MYL12A, ELP4, NIT1, F3, YWHAB, EXOSC2, SLC26A6, FBXW2, IRF4, SON, EIF2B2, NCBP1, RYK, GPR143, SLC2A3, PPP2R2A, EFTUD2,
ILF3, EP300, MED14, GAP43, CYP3A4, NAPG, ROCK2, TPO, KAT2B, HNF4G, SUPT6H, CBR3, CYP2A13, SLC10A4, PFAS, UBE2M, CSTB, OR6B3, WDR54, S100A7A, ORAI2, MLLT1, OGFOD1, GNG7, CDH7,
PCDHGA11, DNAJB12, EIF2B3, GPR174, NQO1, SMARCA4, SLC6A20, LAMP1, DHX15, OGFR, CENPN, TAF8, ERBIN, CPA6, ATP5PD, POLR2C, SLC10A3, QARS, NFKBIA, KRT17, PTGS1, RNASE8, NDUFB7, PCDHB4, OR1B1,
PARP10, SBNO1, PAFAH1B1, PTGS2, CEACAM22P, SMC1A, SF3B4, PSMD11, MICAL2, RICTOR, TNIP1, PRPF3, SCRT1, OR2L13, ZNF781, RBP2, SLC34A2, PVR, RBM17, NUB1, WNT10B, CCNL1, PSMC4, IQGAP1, TAS2R5,
VPS28, PLK4, CD72, ZNF658, RAB23, POLA1, GUK1, ZSCAN26, ANAPC5, NUCKS1, INPP5F, TLE5, FRAT1, UBR2, LEO1, PRPF38B, KLF10, YWHAQ, ZNF45, METTL14, F11R, UBE3B, IMPG2, ZC3H18, ZNF780B,
ACTL6A, DEGS1, HES6, ADPRHL1, MED12, NHLH2, CRNN, CENPU, KRT1, JADE2, ZNF658B, RBM8A, ATCAY, MXD4, UBE2J1, ITGA9, TAF2, H4C16, MRPL38, SYCP2L, RNF145, NUP205, CDA, FOXP2, NSMCE1,
LSM4, RAB17, PHF5A, MAN2A2, MED19, RPA3, PRKAR2A, GRIN3A, ARL2-SNX15, PRPF6, ST6GALNAC6, ZNF345, FCGBP, FBXO24, NCOA2, ACADL, TUBG1, RNF138, PLRG1, LRP1B, SLC35H1, LEP, CLCA4, MDK, CTR9,
APOBEC3F, PPP2R2D, DRAP1, GATAD2A, RGS11, SRP19, RDH8, KIF5B, INSM2, ZNF22, MYO18A, KIF16B, HUWE1, SEPTIN3, SLC14A2, RERG, IGSF8, PSMD2, INSRR, ATP1B1, OPN4, PDHA2, PCDH15, HNRNPA1P10, ANK1,
PRKDC, CUL1, ISL1, SPINK2, SPSB1, ATN1, EMSY, CSE1L, POLR2I, CDC40, CLK1, CD209, SCO2, UCP3, DLL3, PIK3CD, ITGB3BP, CYP51A1, FDPS, GNB1L, OR52L1, ACO2, NME6, CENPF, MBOAT7,
TXNDC8, RNF39, HEXD-IT1, PPP6C, ABCB9, ZNF792, ZNF573, ZFR

Fitness decreased (156):
COX6B2 RHAG GCNT2 AGO2 RECQL4 ETNPPL HTR7 TSHZ3 PARP6 DNAI7 FBXW4P1 CLASP2 PSEN1 ARL9 MAPK14 PRKCE EPAS1 PPP1R16A ACSM1 HDGFL3 SLC10A2 SIRPA RPL22 TAS2R1 NAA25
G2E3 CLIC2 ASAH2 S100B LAMA3 POU2AF1 MAST4 ATP6V1B2 ATP6V0A4 POU5F1B LPAR4 UBE4B USP1 PCDHB10 BTAF1 FPGT SMPD3 MYBL1 PLA2G6 EED TRA2A ZNF569 RIT1 PEX12 NONO
POU5F1 TPM2 EMX2 LOC390877 KCNJ8 TRIM7 ABLIM1 HSDL1 NRGN ABCA7 SLC30A7 MNAT1 ATP6V0E1 AKT2 PLAG1 NID1 GALNT4 TMEM126B FGD1 FGF12 PRKAR1A CDX4 NRG1 PTGR2 GRK2
SEC62 CAP2 ADAM22 ZNF420 CELF2 CUL3 ITPK1 DNAJB4 SLCO1B7 STX17 PRKY SOCS4 C11orf24 HEMK1 HIVEP1 H2AJ GRIN2B SLC34A1 FOXK1 USP9X GPR75 TGM5 HPCA GABRA3 ZBTB40
PLA2G4C RHOT2 CRK NGF SLC12A8 EGLN1 NDN DUS1L DLX1 WWOX PITRM1 CXCR6 PEBP1 IGFBP5 B4GALNT4 CCNB1 SYNRG ONECUT1 ZNF663P TNS1 TRHR MAGI1 LAMA2 SHOX IL10RB
IFNK POLA2 HYOU1 ITGAV TICAM2 GPR22 ADAM28 ATXN10 ORM1 ENPP6 ZNF358 DCX ADRM1 STYX E2F3 CAPN9 SNTB2 CYP24A1 ALG5 PGF MAP7D1 TMED7-TICAM2 NCBP3 TPMT CCNE2
ZNF787 HMGN1 IL7 CHEK2P2 HCN1 PMS2

Gene list: LN235-central nervous system
